neuroepithelioma cell line
Homo sapiens, Harmonizome dataset TISSUES Text-mining Tissue Protein Expression Evidence Scores

Set type: tissue
Association: protein-tissue associations from automated text-mining of biomedical literature
Measurement: association by text-mining

Genes (202):
NPY, MPHOSPH10, NEU3, KLHL29, PYY, CALCA, CASP3, B3GNT4, ADM, RAMP1, CALCB, PENK, CCK, GMEB1, CPEB2, ADCY2, ADRA1A, NEU1, ST6GALNAC4, RET, MARCKS, ADM2, VOPP1, ADRB1, CREB1,
GRIK5, ANP32CP, FLI1, JUN, TXNL1, BAX, IAPP, LGALS4, ADRA1B, PPY, CALCRL, GDNF, NGF, ZSCAN1, LGALS1, NET1, ADRB3, GRIK3, NOSIP, B3GNT3, RAMP2, EWSR1, CD177, APP, MZF1,
SULT1A3, DRD4, TP53, BAG3, MCRIP2, B3GNT1, EDNRA, NCSTN, CCNB1, IGF1, PARP1, RXFP4, ANXA5, MYCN, CLCF1, GSK3B, HAS1, FGF2, ENO2, IGF2BP3, FLII, MYC, CCL1, AKT1, RAMP3,
LGALS3, TF, INSL5, HDAC2, CASP9, IGKV1-17, NEUROD6, THTPA, GRIK2, HNRNPF, ABCB5, PCSK1, CDC25C, PSAP, RNASEH2A, NPFFR1, RAB4A, TRPC5, EDN2, BIRC5, SOD2, MTA2, SULT1A4, PIAS4, ID1,
GAB1, GRB2, HNRNPC, CTSV, DFFA, GNA15, EMG1, NFKBIE, GNA11, TPCN1, TPPP, RBBP4, HTATIP2, CTF1, LDB3, CAT, ECT2, VDAC2, NPY5R, TARDBP, EDN3, EPHB2, PIAS2, TNFSF10, GYS1,
FAXDC2, EGR1, IGFBP2, PCSK2, HIF1A, ELANE, CKAP5, APH1A, RXFP3, CASP2, NPY2R, USH1C, ATF1, NUP214, SEMA3C, BCAT1, MELTF, PSENEN, LGALS7B, PIAS3, YWHAB, POU3F2, HDAC9, DST, OAS1,
NFIC, SFRP5, NFIX, TLX3, ODC1, SLC6A2, MAPT, MAPK8, PHOX2A, ATF3, DHCR24, PDYN, A2M, CHRM1, MDC1, RAB11A, EDN1, DNTT, SPSB1, PIAS1, SDCBP, CCN3, EPHA5, MMP10, TAT,
HCRT, RLN3, TNF, CASP7, MMP2, EIF2S1, NPS, VAV1, HHAT, PRMT1, GPX1, EIF2AK3, FURIN, ZYX, NGFR, BCL11B, SYCN, SCG5, FGF8, FOS, CHAT, MME, CASP8, HAT1, CARD17P,
CAV1, ASRGL1
